Relations of Homo sapiens SLN in MSigDB transcription factor motif sets, through Pathway Commons

SLN has its expression controlled by ATF3; ATP12A; FOXJ2; HAND1; HNF4A; LEF1; MEF2A; NR1H4; TAL1; TCF3; TCF4; VSX1; ZEB1.